Spinocerebellar ataxia type 37
Homo sapiens, Orphanet rare diseases and associated genes

An autosomal dominant cerebellar ataxia type 1 that is characterized by a cerebellar syndrome along with altered vertical eye movements.

Identifier: ORPHA:363710
Parent terms: is a Autosomal dominant cerebellar ataxia type I

Associated genes (1):
- DAB1 (DAB adaptor protein 1): disease-causing germline mutation(s), PMID:23700170; PMID:28686858
